Disease: Polyps
Species: Homo sapiens
Database: Rat Genome Database disease ontology annotations
Description: Discrete abnormal tissue masses that protrude into the lumen of the DIGESTIVE TRACT or the RESPIRATORY TRACT. Polyps can be spheroidal, hemispheroidal, or irregular mound-shaped structures attached to the MUCOUS MEMBRANE of the lumen wall either by a stalk, pedunculus, or by a broad base.
Identifier: DOID:9003896
Synonyms: Polyp
Parent terms: is a Anatomical Pathological Conditions
Child terms with annotated genes: Adenomatous Polyps (42); Nasal Polyps (91); Intestinal Polyps (23)
Evidence codes: EXP inferred from experiment

Genes annotated directly (1):
- HIC1 (HIC ZBTB transcriptional repressor 1): EXP from CTD PMID:21297660

Further genes annotated to more specific terms (145):
- BDNF (brain derived neurotrophic factor)
- CCR2 (C-C motif chemokine receptor 2)
- CCL11 (C-C motif chemokine ligand 11)
- STK11 (serine/threonine kinase 11)
- ITGAL (integrin subunit alpha L)
- BRCA1 (BRCA1 DNA repair associated)
- CCL2 (C-C motif chemokine ligand 2)
- CYSLTR1 (cysteinyl leukotriene receptor 1)
- IL13 (interleukin 13)
- MUTYH (mutY DNA glycosylase)
- IL9 (interleukin 9)
- IL17A (interleukin 17A)
- BRCA2 (BRCA2 DNA repair associated)
- TNF (tumor necrosis factor)
- SERPINE1 (serpin family E member 1)
- TLR2 (toll like receptor 2)
- PLCG1 (phospholipase C gamma 1)
- HLA-DQA1 (major histocompatibility complex, class II, DQ alpha 1)
- CD44 (CD44 molecule (IN blood group))
- TLR7 (toll like receptor 7)
- PTGS1 (prostaglandin-endoperoxide synthase 1)
- ICAM1 (intercellular adhesion molecule 1)
- FGF1 (fibroblast growth factor 1)
- PTGS2 (prostaglandin-endoperoxide synthase 2)
- PMS1 (PMS1 homolog 1, mismatch repair system component)
- IL17F (interleukin 17F)
- MMP2 (matrix metallopeptidase 2)
- SOD3 (superoxide dismutase 3)
- CYP24A1 (cytochrome P450 family 24 subfamily A member 1)
- DEFA5 (defensin alpha 5)
- MBL2 (mannose binding lectin 2)
- ALOX12 (arachidonate 12-lipoxygenase, 12S type)
- PMS2 (PMS1 homolog 2, mismatch repair system component)
- FAS (Fas cell surface death receptor)
- IGF1 (insulin like growth factor 1)
- VEGFA (vascular endothelial growth factor A)
- ANG (angiogenin)
- AXIN2 (axin 2)
- CRLF2 (cytokine receptor like factor 2)
- MMP1 (matrix metallopeptidase 1)
- SLC2A10 (solute carrier family 2 member 10)
- PKD1 (polycystin 1, transient receptor potential channel interacting)
- IFNG (interferon gamma)
- GHR (growth hormone receptor)
- MAP3K8 (mitogen-activated protein kinase kinase kinase 8)
- DNAH11 (dynein axonemal heavy chain 11)
- TSLP (thymic stromal lymphopoietin)
- CYP26A1 (cytochrome P450 family 26 subfamily A member 1)
- ILK (integrin linked kinase)
- APC (APC regulator of Wnt signaling pathway)
- SEMA4A (semaphorin 4A)
- PDE4D (phosphodiesterase 4D)
- RBM20 (RNA binding motif protein 20)
- ALOX15 (arachidonate 15-lipoxygenase)
- CTNNB1 (catenin beta 1)
- MLH1 (mutL homolog 1)
- GSTM1 (glutathione S-transferase mu 1)
- HLA-DQB1 (major histocompatibility complex, class II, DQ beta 1)
- FMO3 (flavin containing dimethylaniline monoxygenase 3)
- IHH (Indian hedgehog signaling molecule)
- STAT3 (signal transducer and activator of transcription 3)
- CFTR (CF transmembrane conductance regulator)
- C3 (complement C3)
- MCC (MCC regulator of Wnt signaling pathway)
- NOS3 (nitric oxide synthase 3)
- MIR155 (microRNA 155)
- POLD1 (DNA polymerase delta 1, catalytic subunit)
- SOD1 (superoxide dismutase 1)
- KDR (kinase insert domain receptor)
- MYD88 (MYD88 innate immune signal transduction adaptor)
- POLE (DNA polymerase epsilon, catalytic subunit)
- ALX4 (ALX homeobox 4)
- IL16 (interleukin 16)
- GREM1 (gremlin 1, DAN family BMP antagonist)
- HGF (hepatocyte growth factor)
- TLR4 (toll like receptor 4)
- CSF1R (colony stimulating factor 1 receptor)
- JUN (Jun proto-oncogene, AP-1 transcription factor subunit)
- CDX2 (caudal type homeobox 2)
- CCL24 (C-C motif chemokine ligand 24)
- CCL1 (C-C motif chemokine ligand 1)
- KITLG (KIT ligand)
- CHIT1 (chitinase 1)
- BMPR1A (bone morphogenetic protein receptor type 1A)
- NTHL1 (nth like DNA glycosylase 1)
- SOD2 (superoxide dismutase 2)
- ABCB1 (ATP binding cassette subfamily B member 1)
- ADRB2 (adrenoceptor beta 2)
- ITIH4 (inter-alpha-trypsin inhibitor heavy chain 4)
- LEPR (leptin receptor)
- RABL3 (RAB, member of RAS oncogene family like 3)
- LTC4S (leukotriene C4 synthase)
- MSH3 (mutS homolog 3)
- CCR6 (C-C motif chemokine receptor 6)
- CXCL1 (C-X-C motif chemokine ligand 1)
- TRPM7 (transient receptor potential cation channel subfamily M member 7)
- PLAUR (plasminogen activator, urokinase receptor)
- EGFR (epidermal growth factor receptor)
- TNFRSF1A (TNF receptor superfamily member 1A)
- F5 (coagulation factor V)
- PON1 (paraoxonase 1)
- HDAC2 (histone deacetylase 2)
- DNAH5 (dynein axonemal heavy chain 5)
- VDR (vitamin D receptor)
- EGR1 (early growth response 1)
- TBX21 (T-box transcription factor 21)
- NOS2 (nitric oxide synthase 2)
- WFDC2 (WAP four-disulfide core domain 2)
- FGF2 (fibroblast growth factor 2)
- TGFB1 (transforming growth factor beta 1)
- PTGDR2 (prostaglandin D2 receptor 2)
- MMP9 (matrix metallopeptidase 9)
- HLA-DRB1 (major histocompatibility complex, class II, DR beta 1)
- MUC5AC (mucin 5AC, oligomeric mucus/gel-forming)
- HLA-DRA (major histocompatibility complex, class II, DR alpha)
- ANXA1 (annexin A1)
- GSTT1 (glutathione S-transferase theta 1)
- IL5RA (interleukin 5 receptor subunit alpha)
- MET (MET proto-oncogene, receptor tyrosine kinase)
- IL22 (interleukin 22)
- LRG1 (leucine rich alpha-2-glycoprotein 1)
- CAT (catalase)
- PTGER2 (prostaglandin E receptor 2)
- IL10 (interleukin 10)
- GNRH1 (gonadotropin releasing hormone 1)
- CCL26 (C-C motif chemokine ligand 26)
- CHEK2 (checkpoint kinase 2)
- AKT1 (AKT serine/threonine kinase 1)
- ALOX5 (arachidonate 5-lipoxygenase)
- AIRE (autoimmune regulator)
- CTNNA1 (catenin alpha 1)
- SEPTIN9 (septin 9)
- CCND1 (cyclin D1)
- IL21 (interleukin 21)
- DNAH1 (dynein axonemal heavy chain 1)
- ATM (ATM serine/threonine kinase)
- TNFRSF1B (TNF receptor superfamily member 1B)
- TNC (tenascin C)
- CHIA (chitinase acidic)
- CCL20 (C-C motif chemokine ligand 20)
- IL1A (interleukin 1 alpha)
- SMO (smoothened, frizzled class receptor)
- RNF43 (ring finger protein 43)
- HLA-B (major histocompatibility complex, class I, B)
- PPP1R9B (protein phosphatase 1 regulatory subunit 9B)
